Organism: Homo sapiens
Source: Harmonizome dataset GeneRIF Biological Term Annotations
Set type: biological term
Association: gene-biological term associations from literature-supported statements describing functions of genes
Measurement: association by literature curation

Genes (272):
ABCC11 ABCG8 ABO ACAN ACE ACHE ADAM10 ADAM17 ADAMTS13 ADD1 ADIPOQ ADIPOR1 ADRB2 AGTR1 AHSG AIP ALDH7A1 ALOX15 ALOX5 ALPI ANXA2 AP3S1 APAF1 APC APEX1
APOA1 APOA2 APOB APOE ARMS2 ATP13A2 ATP1A1 ATP8B1 BACE1 BRAF BRCA1 BRCA2 BRIP1 BST1 C1GALT1C1 CA4 CABYR CAPN10 CARD8 CASP8 CASP9 CCK CCL5 CCR2 CCR5
CD209 CD27 CD274 CD70 CDH1 CDK11A CDKN1A CDKN1B CDKN2A CDKN2B CEBPA CEBPB CEBPD CETP CFH CFTR CHEK2 CLEC4M CPT1A CREG1 CRISPLD2 CTH CTLA4 CTSD CXCL12
CXCR3 CYP11B2 CYP1A1 CYP2B6 CYP2C19 CYP2C9 CYP3A4 CYP3A5 CYP4F2 DAPK1 DCX DISC1 DRD2 DRD4 ENG ENPP1 EPO ERBB2 ERCC8 ESR1 ETS1 EXOC3L2 F2 F5 F9
FABP1 FABP2 FAS FASLG FBXO7 FCGR3A FCRL3 FGD4 FGGY FLG FMO3 FN1 FSHR FUT2 GALK1 GDF5 GJA4 GJB2 GOSR2 GPR151 GRK4 GRN GSTM1 GSTP1 GSTT1
HBA1 HBA2 HBB HLA-A HLA-B HLA-C HLA-DPB1 HLA-DQA1 HLA-DQB1 HLA-DRB1 HLA-DRB5 HOXB13 HP HTRA1 ICAM1 ICOS IFNA17 IFNG IGFBP3 IGHV3-21 IL10 IL13 IL17A IL17RA IL18
IL1A IL1B IL1RN IL23A IL23R INS INVS IRF6 IRS1 ISG15 ITGAV ITGB4 KCNQ1 KDR KIF6 KIR2DL5A KIR2DL5B KIR2DS5 KLKB1 LCE3B LCE3C LEPR LOXL1 LPL LRP1
LRP6 LRRK2 LRRTM3 MAN2A1 MAPT MARCO MBL2 MCAM MICA MLC1 MLH1 MMP1 MMP2 MTHFD1L MTHFR MTMR3 MYC MYO9B NACA NBN NFKB1 NFKBIA NKX2-1 NKX3-1 NLRP3
NOD1 NOD2 NOS2 NOS3 NPHS2 NQO1 NRN1 PAPPA PAX6 PCM1 PDCD1 PDE4D PDGFRA PGR PHPT1 PKLR PLCE1 PLEKHG4 PON2 PPARA PSEN2 PSENEN PTEN PTPN22 RNF8
RNLS RPL26 SEL1L SERPINE1 SLC10A4 SLC11A1 SLC25A23 SLC2A4 SLC6A4 SOAT1 SORCS1 SORL1 STAT4 TARDBP TERT TFAP2A THBD TLR1 TLR2 TLR3 TLR4 TLR9 TNF TNFAIP3 TP53
TP73 TPH1 TPMT TREM2 TSHR TTR TXNIP UBE2L6 UBE2N UBE2V2 UGT1A4 USP48 VAPB VDR VEGFA VKORC1 WWC1 XPA XPC XRCC1 XRCC2 XRCC3

Gene set: northern
